microRNA set: MAGEC3
Species: Homo sapiens
Database: miEAA, miRTarBase mature

microRNAs (1):
hsa-miR-26b-5p
